# long-chain fatty acid binding

Organism: Homo sapiens
Source: Harmonizome dataset GO Molecular Function Annotations 2025
Set type: molecular function
Association: gene-molecular function associations from curated gene annotations
Measurement: association by literature curation

Interacting selectively and non-covalently with a long-chain fatty acid. A long-chain fatty acid is a fatty acid with a chain length between C13 and C22. (Gene Ontology, GO_0036041)

Genes (9):
FABP2, FABP3, FABP4, FABP9, OXER1, PPARD, PRR7, SYCP2, UCP1

Link: http://amigo.geneontology.org/amigo/term/GO:0036041
